PD193463
Homo sapiens, Probes & Drugs

Targets (4):
- PRE2: inhibitor; covalent
- PSMB2 (proteasome 20S subunit beta 2): cellular pActivity 6.1
- PSMB5 (proteasome 20S subunit beta 5): cellular pActivity 4.86
- PUP1: inhibitor; covalent
